MP_ABNORMAL_MYOTUBE_MORPHOLOGY
Mus musculus, MSigDB 2026.2.Mm, Mammalian Phenotype Ontology

any structural anomaly of any of the multinucleated cells that are formed when proliferating myoblasts exit the cell cycle, differentiate and fuse

Exact source: MP:0030957

Members (9):
Arhgap26, Creb1, Dll1, Dmd, Itgb1, Mapk14, Mymk, Mymx, Tmem182
